Organism: Sus scrofa
Source: miEAA, miRBase Seed family mature

microRNAs (1):
ssc-miR-218-3p

microRNA set: UGGUUCU
